Organism: Homo sapiens
Source: Harmonizome dataset GO Cellular Component Annotations 2015
Set type: cellular component

Genes (61):
ALDOA, F13A1, CLU, FN1, FGG, SPARC, CFD, GAS6, TF, GHRL, MMRN1, PDGFB, PDGFA, DEFA5, POMC, PROS1, PCSK1, KNG1, SRGN, APP, IGF2, FGB, EGF, IGF1, VWF,
VEGFD, APOA1, SCG3, TMSB4X, TGFB2, VEGFB, PCSK2, SERPINA1, INS, F5, THBS1, TIMP1, A2M, SERPING1, ALB, HRG, GIP, VEGFC, ACTN1, PPBP, TGFB3, TGFB1, LEFTY2, GCG, DBH,
F8, PLG, SERPINE1, PF4, HGF, ACTN4, ACTN2, SERPINF2, DEFA3, VEGFA, FGA

Gene list: secretory granule lumen
The volume enclosed by the membrane of a secretory granule. (Gene Ontology, GO_0034774)
Link: http://amigo.geneontology.org/amigo/term/GO:0034774
